EKC/KEOPS complex
Canis lupus familiaris, Gene Ontology annotations

A protein complex involved in t6A tRNA modification. For example, in Saccharomyces cerevisiae the complex contains Bud32p, Kae1p, Gon7p, Cgi121p, and Pcc1p.

Identifier: GO:0000408
Synonyms: endopeptidase-like kinase chromatin-associated protein complex; KEOPS/EKC complex; kinase, putative endopeptidase and other proteins of small size protein complex
Parent terms: is a transferase complex
Aspect: cellular component
Evidence codes: IBA biological aspect of ancestor; IEA electronic annotation

Genes annotated directly (3):
- GON7 (GON7 subunit of KEOPS complex): part of, IEA; IBA
- LOC100683646 (EKC/KEOPS complex subunit LAGE3-like): part of, IEA
- OSGEP (O-sialoglycoprotein endopeptidase): part of, IEA; IBA

Genes annotated directly: part of, IBA; IEA (6):
- A0A8I3Q0Z9
- LAGE3 (L antigen family member 3)
- LOC119868259 (EKC/KEOPS complex subunit LAGE3-like)
- LOC612605 (EKC/KEOPS complex subunit LAGE3-like)
- TP53RK (TP53 regulating kinase)
- TPRKB (TP53RK binding protein)
